increased palatal shelf size
Mus musculus, Mouse Genome Informatics, Mammalian Phenotype annotations of single-gene genotypes

increased size of either one or both of the palatal shelves compared to controls

Identifier: MP:0031463
Synonyms: enlarged lateral palatine process; enlarged palatal shelf; enlarged secondary palatal shelf; increased lateral palatine process size; increased secondary palatal shelf size
Parent terms: is a abnormal palatal shelf size

Genes whose perturbation gives this phenotype (2):
- Tbx1 (T-box 1): Tbx1<tm1Bld>/Tbx1<tm1Bld> PMID:26689739
- Crkl (Crk like proto-oncogene, adaptor protein): Crkl<snoopy>/Crkl<snoopy> PMID:25565927
